PMC10011543-41419 2023 5707 MOESM4 ESM.xlsx-genes With Unique SNP-F5-Thygro-r CIC-1n H-R CIC-2n H-R CIC
Homo sapiens, Enrichr library Rummagene transcription factors

Study: PMC10011543
Set type: gene sets mined from supplementary tables of open-access papers
Resource: https://rummagene.com/

Genes (1271):
KIR2DL5A, ZFP64, NANOG, GABRG3, ZMYND12, SESN1, TPO, UBR4, BTBD16, HMGXB3, MTHFSD, ANKK1, BCAN, AHDC1, NAV1, MTARC1, UGT3A2, SLC13A2, PNPLA6, MEGF6, SMAD3, ZNF593, OR8U1, SLC4A2, TREH,
UNC45A, CDK15, DDOST, TFCP2L1, KRT14, SHANK2, GP6, CORO1B, ZFYVE28, TCF7L1, HES5, FANCE, TSPAN32, LRTOMT, ERN1, GLYR1, KHSRP, EVC, HACL2, PUDP, FBN2, CPNE5, PRR18, SMIM8, FLRT1,
KIR3DL3, KRTAP4-7, HJURP, CASS4, TRAPPC12, MYO1C, PCDHB14, KIR3DP1, CARD9, KIF26A, LILRA6, KRTAP1-3, NLRP2, SPRED1, RTP1, ACVR1, AADACL3, ERCC2, PSMG4, ALPG, PCDHGA8, ERAP1, SOX8, ENTPD2, TJP1,
FEZ2, TRIM49B, H4C3, EZH1, HDAC9, SNED1, NOMO3, ATP6V1B1, ABCB1, ETFA, ARVCF, KNDC1, CRHR2, FAAP20, CDHR5, TIE1, KIR2DL2, DISP1, DENND3, LRRC61, SOX7, KCNA4, SIRT6, TNFAIP8, CBLN3,
TTC17, URB2, PHF12, CYFIP1, GGA3, FOLH1, SPIRE1, TRAPPC8, MYO1B, CYP26B1, TLE3, POMT2, MVD, KRTAP9-9, DUOX2, ITGB4, LURAP1L, CAMK1D, RAPSN, KLK14, EBF2, SLC35C1, COL8A2, COL18A1, ABHD12,
ALX4, MUC5B, STAT6, NDFIP2, ZNF683, ESYT3, TRIM49C, OR8U9, ALK, RAB11FIP4, ATP6V0E2, STARD13, AMBP, ANGPT4, STK40, ANO2, ATCAY, NACC2, GOLT1A, KRT6A, GGN, CCDC22, RRP8, MYOM3, MMEL1,
MAEA, RPTOR, ULBP3, ATAD3B, C8A, ETS2, EMC2, MRPL9, SFXN5, ZC3H12D, MYO1E, STMN4, UHRF1, ELAC2, MTF2, SULT1A2, GUK1, SFXN2, HYOU1, ALPI, KCNMB2, DLK2, GPR161, LZTS1, GALR3,
PRDX5, MN1, SDF2, TMPRSS5, SIK3, CSF2RB, CFB, GREB1, TANC1, TRH, CPNE2, PLOD1, MUC3A, STKLD1, SULT4A1, RECQL5, NFKBIA, SIGLEC15, APLP2, SACK1E, GRIK4, SLC51A, EVX1, RASGRP4, ASS1,
SVIL, CBR3, MOGAT1, DIPK1B, PPIP5K2, VPS26B, PLEKHG5, JMJD7-PLA2G4B, LHB, ANKRD13B, SPEN, TNIP3, FOXRED1, ARSG, DEAF1, MRPL27, SIGLEC10, C1QTNF12, GLIPR1L2, HOXB2, CCL4, AXIN2, ASB2, NOL4L, HIBCH,
HLA-DRB3, PFKFB2, TMEM51, HIVEP3, ACOX3, DST, SPEG, C1QTNF6, EML4, PRICKLE3, ARHGEF33, SLC25A47, NFKB2, DNAH10, ANPEP, HELZ2, ARRB1, USF2, ABCG1, EHF, KRT12, CSHL1, MBP, CYSRT1, TTLL4,
PTGES2, UGT3A1, TNFRSF8, ANKRD65, PIK3CD, SLCO1B3, AQP7P3, USP33, KRT6B, DTNBP1, COL17A1, LCN8, DHRS3, IFFO2, ACAP1, BAHD1, WNK4, COL27A1, TMEM220, KIR2DS2, CEP170B, PFKL, MYO7B, SLCO1B7, SNX29,
WDR18, CCND1, TOR1AIP1, AP5Z1, IVL, CELSR1, ENTR1, CACNA1D, HDAC5, KIRREL3, CCZ1B, PLCD1, NSFL1C, FNDC3B, CD8A, BIN3, SAMD3, DRC8, KCNJ12, WDR46, IL22RA1, ABCA4, LYNX1, PCSK5, OBSCN,
DNAJC8, GRK2, ESPL1, SLC8B1, STAB2, BLTP3B, GMCL2, SULT1A4, AOC1, TENT5B, GEMIN2, GHRH, ZNF687, ZDHHC5, CYP21A2, MUC16, OR4N2, UBALD1, CUL4A, GRID2IP, FXYD3, NOMO1, PLEKHA6, SF3A3, CYP21A1P,
SHROOM2, CDC42BPG, SEMA6C, CGB5, EP400, FOXM1, ACTN2, RTEL1, ITGB6, SPI1, PLA2G4D, EPHA2, ZAR1L, PRKCZ, XRRA1, IER3, RIPPLY2, ATOSB, TUBGCP3, ZNF880, CCL3L1, LRGUK, OAS3, VARS2, PARP1,
WDR33, MCM2, GNAL, ANO8, ADAMTS8, SIGLEC11, EXOSC10, KRTAP9-3, P3H3, AGPAT4, FOSL1, QRICH2, IGFBP7, ARHGAP22, CREB3L1, TKFC, MYL12B, GPANK1, SDSL, AMOTL1, ALPL, CRACR2A, UGT1A4, TMEM235, KIR2DL5B,
ZNF205, NINJ2, COL4A1, ERICH1, ITGA3, CDKN2A, PITRM1, CACNA1H, SART1, CBX6, COL22A1, INPP5D, CCDC124, SOWAHA, ANAPC7, PKNOX2, SAMD7, MAP4K4, DNAI2, PCBP3, BBS2, HOOK2, CGB1, HLA-DRB5, MROH5,
ZFR2, TRIM34, LAMA2, PITPNM2, AKNA, JAG2, SIGLEC16, AQP7, PRIM2, BIN1, NUP98, URB1, KIR2DP1, FNDC1, CFAP46, WAC, FKBPL, ZNF696, COL6A2, AP1G1, COL4A4, GPR12, MRC2, CCL3L3, GPR108,
PPFIA3, TMEM178B, CREB3L2, NOS2, SETD5, PITPNM1, KRTAP9-7, CSF3, H4C11, TINAG, SEMA7A, TMEM63B, PALD1, KIR2DL4, CFAP57, SLC67A1, RPL7L1, TGFBRAP1, AGBL2, PANK4, KAZN, MTOR, TRIM49, SULT1A3, PRDM10,
PNCK, TSSK3, SLC24A4, NID2, AP1B1, SLC38A7, SYN2, THBS2, FAM131C, SLC34A3, FTO, KCNH1, WT1, JOSD2, TTYH2, ADAMTSL4, NOSTRIN, NOMO2, NELL1, HLA-DQB2, LTO1, AACS, TRIM64, GAA, TMC6,
TSPAN18, DRD3, ATF6B, DHX57, OLFML2A, CXCR5, DNAH9, RABEP1, FABP6, GGTA1, KIR2DS1, H4C9, BMPER, HIVEP1, TM4SF19, FBXO33, UGT1A5, H4C1, CCHCR1, SPATA3, PCNX2, ZIC5, KCNJ18, CPNE7, COL6A1,
ADCY6, CXCL3, CCZ1, AGMAT, NAPRT, HACD1, UFSP1, KCNH2, CFAP65, DECR2, LMO1, ADAM22, ARC, OSBPL10, EMB, RREB1, BICRA, POLR2C, SEPTIN9, TRIM43, DDR1, CPA1, RPS6KA2, KANK4, EFCAB11,
ROBO4, PIF1, RIN1, SLC38A8, ZRANB3, CELF3, PLXND1, DSCAML1, RPL12, IRS2, CCL4L2, CACNA2D4, TMEM127, MYL12A, RABEP2, FER, CFAP45, TOMT, MYOM2, C1QC, ADCY7, OTUD1, NANOGP1, SF3B2, MCM5,
RASSF4, MICAL2, TCP11, PRR5L, NHSL3, RNF144B, B3GAT1, ABCC10, TBX10, STK25, NRP2, TFIP11, UBASH3A, AXIN1, ERCC3, PIAS4, HCFC1, CCDC177, DYSF, GBGT1, PYROXD2, RGS11, DGKK, EPM2A, UBXN11,
SYNJ2, NDST2, ALPP, EEF2, KRTAP9-8, LMAN2L, HLA-DQA2, KIR3DL1, INSYN1, CACNA1A, KIR2DS5, FSIP2, DOK7, TRPS1, FHDC1, PSMB4, CTSD, FCSK, TRIM49D1, COL23A1, CGB3, SRP19, KRTAP9-4, TAS1R1, ATP10A,
EGLN1, FYCO1, NANOGP8, RYR1, ANAPC5, CCL4L1, PADI2, PRRC2A, EVPL, EDA, MADD, PTPN5, KLK10, DISP2, OR10V1, NUP188, GAL3ST3, KIF19, NPFFR1, KISS1, LAMB3, KIF2B, TRIM77, TUBGCP5, AP1M2,
LPIN3, VWA5B1, CDH22, ZMIZ1, ANKLE1, MTSS1, BCL10, PPFIBP2, SIVA1, GMCL1, ECHDC2, PLEKHH1, TRIM64C, CDT1, RNF169, CCDC92, GMEB2, TUSC1, MYRF, GPR20, GLTPD2, HDAC7, ZNF212, COL20A1, ADAMTS1,
POLDIP2, ASPRV1, TAP1, ACP1, DAO, CCDC57, ARHGEF19, CCDC74A, LILRB1, AQP2, APRT, YARS1, COL4A2, SPTB, TRPV5, CFAP43, H4C2, RNH1, ATAD3C, H4C5, PRR12, UNC13D, CTSF, NECAB2, H6PD,
TRIM47, DIP2C, CHCHD10, SFRP2, SDF4, RTN4IP1, NAALADL1, ANO1, LSP1, CIBAR2, KLC2, DMWD, PRKAG3, ABTB1, KRTAP4-12, PIP4K2C, DFFB, FRS3, LILRB5, ARFGAP2, CHERP, KIAA1217, MCF2L, FERMT1, CORO2A,
CUEDC1, HLA-DQB1, RPS27, SPTBN5, FKBP10, NPHP4, KCNS1, HLA-DRB4, ANTKMT, GALNS, LLGL1, APOA5, PASK, GPR45, CSPG4, TMEM125, TRPM5, RXRA, ULBP1, NTPCR, CGB2, CRK, H4C8, COX11, OAF,
NSUN2, MDFI, SYNE4, DHCR7, TK1, MUC20, EPHA5, PEX6, PPP2R3B, KCNH6, SERPINH1, OSBPL7, TOX4, HOXA7, USP50, GLOD5, MARK2, MUC5AC, SPNS2, DCTD, COL5A1, OC90, IGSF9, H4C15, FUBP1,
FMO2, ANP32B, GLE1, NOXA1, PLEKHM2, NEDD9, PTPRJ, RETREG2, FTCD, KLHL29, P4HB, HEXD, HEATR9, AP2A1, MICAL1, CLIC3, IL25, CYP4A11, LRRC47, DCAF7, LRRFIP1, MAB21L4, ZFHX3, MYO1F, MAST2,
CXCL1, DCPS, TRPV4, SMTNL1, GDF7, SLC6A13, OPN5, ADIG, ACAP3, AHRR, KRTAP1-1, PCDHA3, SLC60A2, RINL, FANK1, UBE2J2, BCAS1, WNT5B, LMNA, DHX16, DUOX1, TXNRD2, WDFY4, NDUFV2, H4C6,
KRT33A, PCDH15, KRT6C, PIEZO1, PPL, KRT16, NFATC1, RPUSD1, MUC4, L1TD1, MYL1, TSBP1, PDAP1, SLC35B3, CHRAC1, NRTN, COL11A2, AIFM3, MESP2, ALG1L2, OBSL1, TMEM218, CREBBP, SLC66A1, ABR,
SRBD1, CACNA1G, RUFY4, VIL1, TENM4, RAB3GAP1, DNHD1, KLHL32, LILRA1, GLI3, PHF2, ECM1, RPF2, VAV1, SIRAL2, H4C14, FCGBP, BMERB1, ING1, RRBP1, B3GNT6, SPAG5, SGSH, TNNT2, LYNX1-SLURP2,
PLEKHN1, CAPN9, SLC2A8, WNT9B, KRT32, CDSN, NPLOC4, H4C13, HID1, HLA-DQA1, FAM234A, TMEM119, DDX55, PGM1, GCGR, ZFHX4, LTF, C3, ABO, AQP7B, NCOR2, LINGO1, LHX3, LUZP2, ATAD3A,
PLEC, LTBP2, PPARD, DGKQ, GRAMD4, SBK2, FBXL18, DSCAM, AHNAK2, MYO18A, SF3A2, QSOX1, AHCYL2, ZNF775, SGSM2, TRIM66, ISCU, BLTP3A, NLRC5, NECTIN3, BPHL, TNS1, IL24, DDX51, CLIC6,
IFT122, PIK3IP1, ZDHHC8, CYP4A22, PINX1, PCNX3, RBM19, IRX6, PFKP, MARCHF4, MIER2, PSMB8, MARCHF10, NFASC, SLC29A4, SCYL1, ULBP2, CHRNA10, CD300E, SSC5D, SYT15, NXN, SYT15B, MICB, TRIM43B,
SERPINA2, SLC22A1, INPPL1, ATP6V1F, SLC25A45, PYCR3, IGSF3, PTGIR, KRT80, TICAM1, GSE1, PIGL, KIFAP3, UPK3B, PRUNE2, PGLYRP2, SPTBN4, FLYWCH1, DLL1, NECTIN1, HNRNPDL, TMC8, PCNT, MYLK4, COL9A2,
TNFRSF14, MSH3, FAM110A, FOLH1B, KALRN, CACNA1C, CHRNA4, SUPT5H, GRM4, FAAH, DCC, FBXO16, SH3BP4, GLP1R, TMEM176A, BPIFB4, ADCY3, KANK1, IRX1, MEFV, PDLIM7, KIR2DL1, TP73, TPSG1, MPV17L2,
HYAL2, ITGA11, H4C4, BPIFB1, KIR2DS3, PLA2G4E, CCDC85B, STK11IP, TNRC18, FREM3, TG, FRMD4A, RADIL, PRIMA1, WDR62, PIDD1, PRR27, SLC37A1, ERICH2, SNX29P2, TMEM255B, DDX19B, ISM2, CCL18, CORO6,
KIR3DL2, CYB5R2, LILRA2, ADCY5, ENDOG, NFKBID, BICDL1, LY6K, POLRMT, VWCE, AP3D1, SH2D5, APC2, NUMBL, GAMT, FBP2, P2RY6, PRDM16, GNMT, SLC44A4, ACHE, MOGAT2, AP5B1, DRAXIN, SZT2,
NLRP7, KL, KRTAP4-6, ABCC12, PMS2, LCN12, ANKRD35, MAVS, UNC80, KIR2DS4, GH2, AGRN, SIDT2, MREG, PDE4DIP, PABPC1, IBA57, OR4N4C, SPOUT1, RASGRP2, JUP, CGB8, PARVB, PLEKHM1, TAPBP,
MAP4, KLC4, BRAT1, OR52I1, DAGLA, MCM3, PNPO, ADARB2, HSPG2, MCOLN2, KRTAP1-5, SMIM7, TXLNB, TMEM151B, COL2A1, MAST3, DAAM2, CCN2, KRT27, MTR, ALDH1A3, MAP2K3, EPHA10, AIRE, RGMA,
GLB1L3, HEXA, PAMR1, KRTAP9-2, ANKLE2, KRTAP9-6, RPA1, PLA2G4B, RPL37, ITIH5, DPH1, DACT2, OXA1L, MTFR1L, MYPOP, SCARB1, OR52I2, CARD11, TRAPPC11, MICA, SLC16A5, TRIM51G, PRKCD, CXCL2, SLC49A3,
NIPAL3, KRTAP1-4, DRC2, CUL7, TMEM132E, KIF1A, STAT5A, NTRK1, TTC22, ARHGEF1, PRDM15, LAMA5, H4C16, CFAP74, ANXA4, PRMT7, NOA1, CGB7, KIR3DS1, KIF17, LRRC56, PXDN, MUC6, WNK2, KIF18B,
VWA3A, GH1, ASTL, CSH1, TMEM138, ITPR3, LILRB2, CCL3, COL1A1, MYO15B, AARS2, TSPAN5, MORC3, TRIM64B, CEP95, CNGB1, GNG2, STAT5B, SPIRE2, RELT, EFR3B, KRTAP4-11, RSPH4A, ABCA7, DOCK6,
CCDC74B, ADAM32, CSH2, TYW1, CHD5, DRC4, HLA-DRB1, SPON2, SMPD3, PLA2G4F, COL26A1, SLCO1B1, UVRAG, SLC60A1, C5AR1, ZNF467, POLG, LILRA3, NFKB1, LATS1, SKIC2, PIK3R3, LIG1, KIR2DL3, MMP11,
CD5, PLEK, CCDC73, PABPC3, UGT1A3, GARIN4, PDZRN4, SRRT, ACAD11, EPHB2, HEATR6, PPOX, PGLYRP1, DENND1C, ARHGEF11, BMP3, TREML4, RANBP2, FLNC, ITGA2B, RGS9, MUC3B, PPP1R3G, STXBP1, DHX38,
LILRA4, LGI2, TULP4, H4C12, ADCY4, ARHGAP27, KIF22, CCDC150, CDCA7L, WARS1, SLC22A23, TYW1B, TMBIM1, SEMA4D, MYO7A, OR4N4, CACNA1I, USH1C, TRIM65, ALG1, SULT1A1, TM7SF2, ROS1, UNK, ISOC2,
SMLR1, ROBO3, TRIM49D2, RNF157, NPEPL1, FAM53A, TRIM51, QSOX2, PRRC2B, MNX1, TMPRSS13, PUF60, KRT35, SUSD2, PYGM, AFMID, MRPL38, NOTCH3, MUC2, MARS2, HYDIN, WLS, PLXNB3, WDR86, PTP4A3,
USHBP1, EPB41L4A, ARHGEF16, ALOX5AP, HSPB7, MAP3K7, TLN2, CDKN1A, FDXR, GRIP2, CPEB2, MYO15A, PARP10, PODXL, TBC1D7, NOTCH4, FSCB, MIIP, MACROH2A2, HES6, NCEH1
